Organism: Bos taurus
Source: Gene Ontology annotations
Aspect: biological process
Evidence codes: IBA biological aspect of ancestor; IEA electronic annotation; ISS sequence or structural similarity

Genes annotated directly (9):
- AURKA (aurora kinase A): involved in, IEA; IBA
- BCCIP (BRCA2 and CDKN1A interacting protein): involved in, ISS
- EFHC1 (EF-hand domain containing 1): involved in, IBA; IEA
- ILK (integrin linked kinase): involved in, ISS; IEA
- KIF2A (kinesin family member 2A): involved in, IEA; ISS
- NUDC (nuclear distribution C, dynein complex regulator): involved in, IEA; ISS
- SBDS (SBDS ribosome maturation factor): involved in, ISS; IEA
- SPC25 (SPC25 component of NDC80 kinetochore complex): involved in, ISS; IEA
- TBCE (tubulin folding cofactor E): involved in, ISS

Genes annotated directly: involved in, IEA (10):
- RCC1 (regulator of chromosome condensation 1)
- CEP126 (centrosomal protein 126)
- EML1 (EMAP like 1)
- PCNT (pericentrin)
- TACC3 (transforming acidic coiled-coil containing protein 3)
- TACC2 (transforming acidic coiled-coil containing protein 2)
- NDC80 (NDC80 kinetochore complex component)
- MAP1S (microtubule associated protein 1S)
- TACC1 (transforming acidic coiled-coil containing protein 1)
- CENPE (centromere protein E)

Genes annotated directly: involved in, IBA (14):
TUBG1, BIRC5, CEP57, DYNC1H1, PLK5, TUBG2, STIL, DCTN6, PTPA, KIF27, DCTN2, AURKB, PLK1, CENPH

Further genes annotated to more specific terms (27):
ABRAXAS1, ABRAXAS2, AFG2B, ARHGEF10, CCDC61, CHEK2, KIF11, KIF3B, KIF3C, KIF4A, KIFC1, KPNB1, LSM14A, MAP10, MISP, MZT1, PRICKLE1, RACGAP1, RHOA, SEH1L, SPAST, SPICE1, STAG1, STAG2, TPX2,
VCP, WRAP73

GO term: mitotic spindle organization
A process that is carried out at the cellular level which results in the assembly, arrangement of constituent parts, or disassembly of the microtubule spindle during a mitotic cell cycle.
Identifier: GO:0007052
Synonyms: mitotic spindle organisation; spindle organization and biogenesis during mitosis
Parent terms: is a spindle organization; is a microtubule cytoskeleton organization involved in mitosis
Child terms with annotated genes: mitotic spindle elongation (4); mitotic spindle disassembly (3); mitotic spindle assembly (27)
